Set: MP:0003732 abnormal retinal outer plexiform layer morphology
Species: Mus musculus
Database: Enrichr library MGI Mammalian Phenotype 2017
Set type: genes associated with a phenotype

Genes (20):
Cacna1f, Dnajc5, Dscaml1, Mef2d, Prph2, Cacna2d4, Lrp5, Syne2, Tulp1, Pacsin1, Saxo6, Erc2, Nr2e1, Elovl4, Map1b, Rras2, Crx, Rs1, Large1, Ndp
